# Meier-Gorlin syndrome 6

Organism: Rattus norvegicus
Source: Alliance of Genome Resources disease annotations
Evidence codes: IEA electronic annotation

A Meier-Gorlin syndrome that has material basis in heterozygous mutation in the GMNN gene on chromosome 6p22.

Associated genes (1):
- Gmnn (geminin, DNA replication inhibitor): implicated via orthology, IEA based on GMNN (Hsa)

Identifier: DOID:0080517
Synonyms: GMNN-related condition; MGORS6
Parent terms: is a autosomal dominant disease; is a Meier-Gorlin syndrome
